Organism: Homo sapiens
Source: ChEA3 tissue library, adipose
Content: genes co-expressed with the factor in samples of this tissue

Co-expressed genes (300):
MYH7B, ZNF483, B3GAT1, GSTO2, ZNF200, MGA, FBXO24, GDAP1L1, FAM186B, NUTM2B, MEGF11, AP002962.1, RREB1, CTCFL, SUCLG2P4, NDE1, GPR83, RPL3L, ZNF557, LRRC74B, TNRC6B, TRMT9B, PCDHGA6, SLC18A1, CCNB3P1,
GCNT3, RSKR, ATAD5, EMC3-AS1, RP11-820K3.2, RBFOX3, FOXK1, RP11-44F14.1, ONECUT3, RP11-484L7.1, PEAK3, ACSF3, KCTD9P1, RP11-147I3.1, CHST12, CA14, AC092881.1, GJA1P1, TAS2R3, RP11-15G8.1, XKR4, RPL7P21, ANKRD20A19P, ZNF562, RP11-10O17.1,
ADD2, MEIOC, CFAP251, CTC-479C5.12, KIN, NUCLEOLINP1, SLC52A1, TMEM239, PTCH1, HNF4A, TMEM266, OTUD4P1, RNF216P1, RAD54L2, KRT18P5, ZNF891, RBM22P2, ZDHHC15, TEX9, RP1-296G17.3, CCDC169, BEND2, CFAP107, AFG2A, RP11-174O3.3,
NR6A1, PABPC1L2A, ZNF492, CNNM2, SKA1, LRRC19, METTL21A, NOS1AP, ZC3H4, AKNAD1, KCNC4, RGS9, COL19A1, ZMYND10, POU2F3, SMIM18, LPAR3, RP1-179N16.3, VMAC, AP004289.2, EFCAB6, AICDA, GDAP2, SFI1, MYO19,
RP11-124L9.2, LIPG, CSPP1, AC138517.6, ZNF791, ZFYVE28, KB-1980E6.2, PRSS27, PCSK2, NFX1, ZNF546, C10orf67, TNIP3, TMEM105, RP11-567O18.1, DPH6, RP1-34L19.1, XRCC2, ZNF490, CTD-2017C7.3, EEF1A1P25, MTCO3P11, WBP2NL, HDAC1P2, ZNF407,
RPL32P3, PRKCZ, RP11-571F15.3, GTF2IP13, ZBTB8B, TAGLN2P1, NRBF2P5, WI2-89927D4.1, SYCP3, SMAD2, RP11-460E7.8, AC140076.1, CTD-2521M24.13, RPL6P2, STXBP4, GPR157, FAM74A4, FAM193A, MIP, ZBTB20, APC2, MEIOSIN, DLGAP1, RP11-423E7.1, RP11-72K17.1,
ATP6V0A2, AC005752.10, UBTFL11, TAT, FANCD2, CEP43, RP11-47F1.1, CTB-60B18.10, AC083899.1, PRRC2C, CYP20A1, RP11-548H18.2, ZFP64, RP11-680E19.1, PATJ, FBXL20, SERPIND1, HTN1, SHISA9, RP11-188C12.2, MYO15A, ATP1A4, CCDC157, AC012454.4, CCDC40,
NIFKP4, TRAPPC9, C6orf132, NLGN3, CCNL2P1, SLC36A2, ARHGAP44, AC008686.1, TAMM41, TNFSF15, TRAPPC3L, BRD7P1, RP11-109N23.5, MDGA2, CENPUP2, ZNF652, MKRN9P, DIP2C-AS1, RP11-694O4.1, SZT2, PXYLP1, ARIH1, RP4-673D20.6, STPG2, RP11-603J24.7,
HOOK3, KIF19, NEUROD1, DRC3, AOC1, ZNF506, INTS6, AP1M1, ZNF426, SLC35G3, TUBBP2, IBA57, OR7E21P, SPIB, PHF5AP1, PRAMEF17, OR7E55P, HTATSF1P1, MBD5, YBX2P1, LCOR, RP11-349G13.3, RP11-375N9.2, RP3-347M6.2, RP11-525E9.1,
THRAP3P1, MIR9-1HG, STK33P1, AP000357.4, EEF1A1P31, MKI67P1, CBX1P2, TTC34, UBE2V1P9, KRTAP5-4, MTRF1LP2, RP11-179A10.2, RP5-928E24.4, TNRC18P3, SLC13A1, BTNL8, DNAJC19P1, ABC7-42418200C9.1, HMGN1P30, CH507-42P11.1, OR7E148P, OR4F6, RPS13P2, RP11-234A1.1, RP11-159K7.1,
RPS6KA5, ABC13-47656900H15.1, PTGES3P3, RP11-451G4.2, RPL7P10, EPHX4, TTC39B, IL1RAPL1, RP3-455H14.1, SEC63P2, NOL4, TBC1D3JP, RP11-356C4.6, LCLAT1, ABCB9, Z69890.1, ZYG11A, ZNF285, RDH16, PCDH9, SERBP1P5, CRB1, AANAT, RPS4XP13, PSMC1P2,
EEF1A1P33, PPIAL4G, CHP2, RP11-101E3.5, DUSP18, ZNF786, NUTM2G, LCA5L, ADAM32, UNC93B3, METTL16, MORN1, ERVW-1, SPICE1, POLE, HUWE1, PCDHGA9, EYA3, AC009948.7, RPS7P1, HLA-DQA1, ICA1L, ZNF876P, KCNMB1, ZNF273

Transcription factor: TFAP4 (transcription factor AP-4)
